GO term: presynaptic membrane
Species: Caenorhabditis elegans
Database: Gene Ontology annotations
Description: A specialized area of membrane of the axon terminal that faces the plasma membrane of the neuron or muscle fiber with which the axon terminal establishes a synaptic junction; many synaptic junctions exhibit structural presynaptic characteristics, such as conical, electron-dense internal protrusions, that distinguish it from the remainder of the axon plasma membrane.
Identifier: GO:0042734
Synonyms: pre-synaptic membrane; presynaptic plasma membrane
Parent terms: is a synaptic membrane; part of presynapse
Child terms with annotated genes: presynaptic periactive zone (6); presynaptic active zone membrane (2); presynaptic endocytic zone membrane (1); extrinsic component of presynaptic membrane (1)
Aspect: cellular component
Evidence codes: EXP inferred from experiment; IBA biological aspect of ancestor; IDA direct assay; IEA electronic annotation

Genes annotated directly (9):
- unc-2 (Voltage-dependent calcium channel type A subunit alpha-1): located in, IEA
- dat-1 (Sodium-dependent dopamine transporter): is active in, IBA | located in, IDA PMID:18094261
- VM106R.1 (BTB domain-containing protein): located in, IEA
- unc-11 (Phosphatidylinositol-binding clathrin assembly protein unc-11): located in, IDA PMID:10397769
- lgc-46 (putative ligand-gated ion channel 46): located in, EXP PMID:27782882; IEA
- syd-1 (Rho GTPase-activating protein syd-1): located in, IDA PMID:12379863
- acc-4 (Acetylcholine-gated ion channel acc-4;Ligand-Gated ion Channel): located in, EXP PMID:27782882; IEA
- flwr-1 (Calcium channel flower): located in, IEA
- sphk-1 (Sphingosine kinase 1): located in, EXP PMID:22588719; EXP PMID:23223309; IEA

Genes annotated directly: is active in, IBA (7):
- egl-36 (Potassium voltage-gated channel protein egl-36)
- F41H10.4 (GRIP domain-containing protein)
- rbg-2 (Rab3 GTPase-activating protein regulatory subunit)
- shw-1 (BTB domain-containing protein)
- shw-3 (BTB domain-containing protein)
- unc-10 (Rab-3-interacting molecule unc-10)
- unc-13 (Phorbol ester/diacylglycerol-binding protein unc-13;Protein kinase C)

Further genes annotated to more specific terms (7):
apa-2, bam-2, nab-1, nrx-1, rpm-1, snn-1, wsp-1
